L-serine biosynthetic process
Mus musculus, Gene Ontology annotations

The chemical reactions and pathways resulting in the formation of L-serine.

Identifier: GO:0006564
Synonyms: L-serine anabolism; L-serine biosynthesis; L-serine formation; L-serine synthesis
Parent terms: is a L-serine metabolic process; is a serine family amino acid biosynthetic process; is a proteinogenic amino acid biosynthetic process
Aspect: biological process
Evidence codes: IBA biological aspect of ancestor; IDA direct assay; IEA electronic annotation; IMP mutant phenotype; ISO sequence orthology; ISS sequence or structural similarity

Genes annotated directly (4):
- Psat1 (phosphoserine aminotransferase 1): involved in, IMP PMID:25503742; IMP PMID:27476977; IEA; ISS; 2 more
- Shmt2 (serine hydroxymethyltransferase 2 (mitochondrial)): involved in, ISO
- Phgdh (3-phosphoglycerate dehydrogenase): involved in, IMP PMID:14645240; IMP PMID:27476977; IEA; ISO
- Psph (phosphoserine phosphatase): involved in, IMP PMID:27476977; IDA PMID:4284887; IEA; ISS; 2 more
